# vesicle cytoskeletal trafficking

Organism: Canis lupus familiaris
Source: Gene Ontology annotations
Aspect: biological process
Evidence codes: IBA biological aspect of ancestor; IEA electronic annotation

The directed movement of a vesicle along a cytoskeletal fiber such as a microtubule or and actin filament, mediated by motor proteins.

Genes annotated directly (2):
- A0A8I3Q617: involved in, IBA; IEA
- CCDC186 (coiled-coil domain containing 186): involved in, IEA

Further genes annotated to more specific terms (30):
A0A8I3P4P5, AP3B1, AP3B2, AP3D1, AP3M1, AP3M2, AP3S1, AP3S2, BICDL1, BICDL2, BLOC1S1, BLOC1S2, BLOC1S3, BLOC1S4, CLN3, DTNBP1, DYNC1I1, FYCO1, HAP1, HTT, KIF16B, KIF5B, LOC102153289, NDE1, NDEL1,
PPFIA2, RAB1A, TRAK1, TRAK2, TRIM46

Identifier: GO:0099518
Synonyms: cytoskeletal fiber-based vesicle localization; vesicle cytoskeletal transport
Parent terms: is a cytoskeleton-dependent intracellular transport; is a establishment of vesicle localization
Child terms with annotated genes: vesicle transport along microtubule (29); synaptic vesicle cytoskeletal transport (13); dense core granule cytoskeletal transport (1)
